# postpronotum

Organism: Drosophila melanogaster
Source: Alliance of Genome Resources curated wild-type expression

Posterior (lateral) region of the pronotum that is visible from the dorsal perspective as a bump anterolateral to the mesonotum (Ferris, 1950; Fabian et al., 2016).

Genes expressed here (1):
- ds (dachsous): (third instar larval stage, in situ reporter) PMID:7601355

Identifier: FBbt:00004562
Parent terms: is a sclerite; part of pronotum
